# hsa-miR-3135

Organism: Homo sapiens
Source: Harmonizome dataset TargetScan Predicted Conserved microRNA Targets
Set type: microRNA
Association: target gene-microRNA associations predicted using conserved miRNA seed sequences
Measurement: association by computational motif search

Genes (63):
- SPRY2 (sprouty RTK signaling antagonist 2)
- DPH6 (diphthamine biosynthesis 6)
- PFKFB2 (6-phosphofructo-2-kinase/fructose-2,6-biphosphatase 2)
- TCF7L2 (transcription factor 7 like 2)
- TMEM243 (transmembrane protein 243)
- NF2 (NF2, moesin-ezrin-radixin like (MERLIN) tumor suppressor)
- PIAS3 (protein inhibitor of activated STAT 3)
- MKRN1 (makorin ring finger protein 1)
- KLHDC10 (kelch domain containing 10)
- SLC4A4 (solute carrier family 4 member 4)
- DOCK2 (dedicator of cytokinesis 2)
- CNTD1 (cyclin N-terminal domain containing 1)
- ARID3B (AT-rich interaction domain 3B)
- IL6R (interleukin 6 receptor)
- CYP2U1 (cytochrome P450 family 2 subfamily U member 1)
- BEND2 (BEN domain containing 2)
- RHOV (ras homolog family member V)
- KLF12 (KLF transcription factor 12)
- HNRNPC (heterogeneous nuclear ribonucleoprotein C)
- RNF44 (ring finger protein 44)
- SLC2A4RG (SLC2A4 regulator)
- TAF9B (TATA-box binding protein associated factor 9b)
- DNAJC18 (DnaJ heat shock protein family (Hsp40) member C18)
- FBXW7 (F-box and WD repeat domain containing 7)
- NFAT5 (nuclear factor of activated T cells 5)
- SAXO6 (stabilizer of axonemal microtubules 6)
- SGSM2 (small G protein signaling modulator 2)
- CHRM1 (cholinergic receptor muscarinic 1)
- HBEGF (heparin binding EGF like growth factor)
- GTF3C2 (general transcription factor IIIC subunit 2)
- UBASH3B (ubiquitin associated and SH3 domain containing B)
- JOSD1 (Josephin domain containing 1)
- TLCD5 (TLC domain containing 5)
- KPNA1 (karyopherin subunit alpha 1)
- CCP110 (centriolar coiled-coil protein 110)
- RASL11B (RAS like family 11 member B)
- SMC1A (structural maintenance of chromosomes 1A)
- MEGF9 (multiple EGF like domains 9)
- ENHO (energy homeostasis associated)
- BEAN1 (brain expressed associated with NEDD4 1)
- UBE2K (ubiquitin conjugating enzyme E2 K)
- ATP1B2 (ATPase Na+/K+ transporting subunit beta 2)
- CACNG2 (calcium voltage-gated channel auxiliary subunit gamma 2)
- DCP1A (decapping mRNA 1A)
- GNA12 (G protein subunit alpha 12)
- CXCR4 (C-X-C motif chemokine receptor 4)
- KMT2D (lysine methyltransferase 2D)
- RUNX1T1 (RUNX1 partner transcriptional co-repressor 1)
- CRPPA (CDP-L-ribitol pyrophosphorylase A)
- NAV1 (neuron navigator 1)
- GMEB2 (glucocorticoid modulatory element binding protein 2)
- TNRC6B (trinucleotide repeat containing adaptor 6B)
- DAGLA (diacylglycerol lipase alpha)
- UBTD2 (ubiquitin domain containing 2)
- PURA (purine rich element binding protein A)
- ZNF618 (zinc finger protein 618)
- PAPOLG (poly(A) polymerase gamma)
- BCAT1 (branched chain amino acid transaminase 1)
- DNAJB2 (DnaJ heat shock protein family (Hsp40) member B2)
- CBX5 (chromobox 5)
- PACSIN1 (protein kinase C and casein kinase substrate in neurons 1)
- SHANK2 (SH3 and multiple ankyrin repeat domains 2)
- GPR173 (G protein-coupled receptor 173)

Link: http://www.targetscan.org/cgi-bin/targetscan/vert_70/targetscan.cgi?mirg=hsa-miR-3135
